# spinocerebellar ataxia 21

Organism: Danio rerio
Source: Alliance of Genome Resources disease annotations
Evidence codes: IEA electronic annotation

An autosomal dominant cerebellar ataxia that is characterized by progressive cerebellar ataxia, cognitive impairment, tremor, bradykinesia and rigidity.

Associated genes (2):
- tmem240a (transmembrane protein 240a): implicated via orthology, IEA based on TMEM240 (Hsa)
- tmem240b (transmembrane protein 240b): implicated via orthology, IEA based on TMEM240 (Hsa)

Identifier: DOID:0050972
Synonyms: SCA21; spinocerebellar ataxia type 21; TMEM240-RELATED CONDITION
Parent terms: is a autosomal dominant cerebellar ataxia
